Phenotype: Hashimoto thyroiditis
Species: Homo sapiens
Database: Human Phenotype Ontology gene annotations
Description: A chronic, autoimmune type of thyroiditis associated with hypothyroidism.
Identifier: HP:0000872
Synonyms: Chronic lymphocytic thyroiditis; Hashimoto's thyroiditis
Parent terms: is a Autoimmunity; is a Thyroiditis

Genes with this phenotype in their diseases (20):
- ADA2 (adenosine deaminase 2): deficiency of adenosine deaminase 2 (OMIM:615688, 1/9)
- AIRE (autoimmune regulator): Autoimmune polyendocrinopathy type 1 (ORPHA:3453, occasional)
- C1S (complement C1s): complement component C1s deficiency (OMIM:613783)
- CDKN1B (cyclin dependent kinase inhibitor 1B): multiple endocrine neoplasia type 4 (OMIM:610755, 1/1)
- CLCNKB (chloride voltage-gated channel Kb): Gitelman syndrome (ORPHA:358, very rare)
- DCLRE1C (DNA cross-link repair 1C): T-B-NK+ severe combined immunodeficiency due to DCLRE1C deficiency (ORPHA:275, very rare)
- FEM1B (fem-1 homolog B): neurodevelopmental disorder with behavioral, ear, and skeletal abnormalities (OMIM:621263, 1/1)
- FOXD3 (forkhead box D3): vitiligo (OMIM:607836, 7/14)
- IL18BP (interleukin 18 binding protein): hepatitis, fulminant viral, susceptibility to (OMIM:618549, 1/1)
- ITCH (itchy E3 ubiquitin protein ligase): syndromic multisystem autoimmune disease due to ITCH deficiency (OMIM:613385, 1/1)
- MYT1L (myelin transcription factor 1 like): MYT1L-related developmental delay-intellectual disability-obesity syndrome (ORPHA:647799, very rare)
- PI4KA (phosphatidylinositol 4-kinase alpha): Combined immunodeficiency-multiple intestinal atresia (ORPHA:436252, very rare)
- PLCG2 (phospholipase C gamma 2): familial cold autoinflammatory syndrome 3 (OMIM:614468, 2/21)
- POLG (DNA polymerase gamma, catalytic subunit): Recessive mitochondrial ataxia syndrome (ORPHA:94125, frequent)
- PTEN (phosphatase and tensin homolog): Bannayan-Riley-Ruvalcaba syndrome (ORPHA:109, occasional)
- SEC23B (SEC23 homolog B, COPII component): Cowden syndrome 7 (OMIM:616858)
- SLC12A3 (solute carrier family 12 member 3): Gitelman syndrome (ORPHA:358, very rare)
- STAT5B (signal transducer and activator of transcription 5B): Laron syndrome with immunodeficiency (ORPHA:220465, frequent)
- TBX2 (T-box transcription factor 2): vertebral anomalies and variable endocrine and T-cell dysfunction (OMIM:618223, 1/4)
- TTC7A (tetratricopeptide repeat domain 7A): Combined immunodeficiency-multiple intestinal atresia (ORPHA:436252, very rare)
